Organism: Homo sapiens
Source: CellMarker 2.0
Tissue: Omentum
Condition: Ovarian cancer

Marker genes (4):
- CD24 (CD24 molecule): experiment (PMID 34038734)
- CD33 (CD33 molecule): experiment (PMID 34038734)
- CD44 (CD44 molecule (IN blood group)): experiment (PMID 34038734)
- KIT (KIT proto-oncogene, receptor tyrosine kinase): reported as CD117; experiment (PMID 34038734)

Cell type: Stem cell, Omentum, Ovarian cancer
Cell Ontology: CL:0000034
Papers: Characterizing the tumor microenvironment of metastatic ovarian cancer by single-cell transcriptomics. Cell reports 2021 (PMID 34038734)
